# RBM17

Organism: Homo sapiens
Source: Enrichr library BioPlex 2017
Set type: proteins that physically interact with the named protein or belong to its complex
Resource: http://bioplex.hms.harvard.edu/

Genes (16):
- GPATCH11 (G-patch domain containing 11)
- ZRSR2 (zinc finger CCCH-type, RNA binding motif and serine/arginine rich 2)
- RBM10 (RNA binding motif protein 10)
- CHERP (calcium homeostasis endoplasmic reticulum protein)
- ACTBL2 (actin beta like 2)
- SF3A2 (splicing factor 3a subunit 2)
- SF3B1 (splicing factor 3b subunit 1)
- SFSWAP (splicing factor SWAP)
- ACTA2 (actin alpha 2, smooth muscle)
- WDFY2 (WD repeat and FYVE domain containing 2)
- ZRSR2P1 (ZRSR2 pseudogene 1)
- SF3B2 (splicing factor 3b subunit 2)
- RBM5 (RNA binding motif protein 5)
- U2SURP (U2 snRNP associated SURP domain containing)
- SF3A3 (splicing factor 3a subunit 3)
- SF3A1 (splicing factor 3a subunit 1)
